Curated Gene Ontology annotations of one organism
Evidence codes: ISS sequence or structural similarity

ribonucleoside triphosphate phosphatase activity (molecular function, GO:0017111)
- P03302 (Genome polyprotein): enables, ISS

host cell cytoplasm (cellular component, GO:0030430)
- P03302: located in, ISS

host cell nucleus (cellular component, GO:0042025)
- P03302: located in, ISS

positive stranded viral RNA replication (biological process, GO:0039690)
- P03302: involved in, ISS

symbiont-mediated activation of host autophagy (biological process, GO:0039520)
- P03302: involved in, ISS

symbiont-mediated suppression of host mRNA export from nucleus (biological process, GO:0039522)
- P03302: involved in, ISS

symbiont-mediated suppression of host translation initiation (biological process, GO:0039606)
- P03302: involved in, ISS

Organism: Poliovirus type 3 (strains P3/LEON/37 AND P3/LEON 12A[1]B)
